Regulator: TBPL1 (TATA-box binding protein like 1)
Species: Homo sapiens
Database: RegNetwork

Targets (12):
- NF1 (neurofibromin 1)
- ABCF3 (ATP binding cassette subfamily F member 3)
- RPL10 (ribosomal protein L10)
- PTCD3 (pentatricopeptide repeat domain 3)
- GTF2A1 (general transcription factor IIA subunit 1)
- GTF2B (general transcription factor IIB)
- IRAK4 (interleukin 1 receptor associated kinase 4)
- SLC35F6 (solute carrier family 35 member F6)
- NDUFA6 (NADH:ubiquinone oxidoreductase subunit A6)
- GTF2A2 (general transcription factor IIA subunit 2)
- PLIN3 (perilipin 3)
- RAB35 (RAB35, member RAS oncogene family)
